GO term: regulation of anterior head development
Species: Danio rerio
Database: Gene Ontology annotations
Description: Any process that modulates the frequency, rate or extent of anterior head development.
Identifier: GO:2000742
Parent terms: is a regulation of developmental process
Regulates: regulates anterior head development
Child terms with annotated genes: positive regulation of anterior head development (1)
Aspect: biological process
Evidence codes: IGI genetic interaction

Genes annotated directly (2):
- wnt8a (wingless-type MMTV integration site family, member 8a): acts upstream of or within, IGI with ZFIN:ZDB-MRPHLNO-041217-12, ZFIN:ZDB-MRPHLNO-140124-6 PMID:24038582
- rbm47 (RNA binding motif protein 47): acts upstream of or within, IGI with ZFIN:ZDB-MRPHLNO-041217-12, ZFIN:ZDB-MRPHLNO-140124-6 PMID:24038582

Further genes annotated to more specific terms (1):
lhx1a
